# PMC5189935-pmed.1002201.s013.xlsx-HR HER2- Deletion-7P22 1 ERBB2

Organism: Homo sapiens
Source: Enrichr library Rummagene kinases
Set type: gene sets mined from supplementary tables of open-access papers
Resource: https://rummagene.com/

Genes (30):
ACTB, AIMP2, CCZ1, CCZ1B, CYTH3, DAGLB, EIF2AK1, FBXL18, FSCN1, GRID2IP, INTS15, KDELR2, MMD2, OCM, OCM2, PAPOLB, PMS2, RAC1, RADIL, RBAK, RNF216, RSPH10B, RSPH10B2, SLC29A4, TNRC18,
USP42, WIPI2, ZDHHC4, ZNF12, ZNF853

Study: PMC5189935
